# HIV Life Cycle

Organism: Homo sapiens
Source: Harmonizome dataset Reactome Pathways 2014
Set type: pathway

Genes (138):
AAAS, BANF1, CCNH, CCNT1, CCNT2, CCR5, CD4, CDK7, CDK9, CHMP2A, CHMP2B, CHMP3, CHMP4A, CHMP4B, CHMP4C, CHMP5, CHMP6, CHMP7, CTDP1, CXCR4, ELL, ELOA, ELOB, ELOC, ERCC2,
ERCC3, FEN1, FURIN, GTF2A1, GTF2A2, GTF2B, GTF2E1, GTF2E2, GTF2F1, GTF2F2, GTF2H1, GTF2H2, GTF2H3, GTF2H4, HMGA1, KPNA1, LIG1, LIG4, MNAT1, NCBP1, NCBP2, NEDD4L, NELFA, NELFB, NELFCD,
NELFE, NMT1, NMT2, NUP107, NUP133, NUP153, NUP155, NUP160, NUP188, NUP205, NUP210, NUP214, NUP35, NUP37, NUP42, NUP43, NUP50, NUP54, NUP58, NUP62, NUP85, NUP88, NUP93, NUP98, PDCD6IP,
POLR2A, POLR2B, POLR2C, POLR2D, POLR2E, POLR2F, POLR2G, POLR2H, POLR2I, POLR2J, POLR2K, POLR2L, POM121, PPIA, PSIP1, RAE1, RAN, RANBP1, RANBP2, RANGAP1, RCC1, RNGTT, RNMT, RPS27A, SEH1L,
SSRP1, SUPT16H, SUPT4H1, SUPT5H, TAF1, TAF10, TAF11, TAF12, TAF13, TAF1L, TAF2, TAF3, TAF4, TAF4B, TAF5, TAF6, TAF9, TAF9B, TAT, TBP, TCEA1, TPR, TSG101, UBA52, UBB,
UBC, VPS28, VPS37A, VPS37B, VPS37C, VPS37D, VPS4A, VPS4B, VTA1, XPO1, XRCC4, XRCC5, XRCC6

Link: http://www.reactome.org/PathwayBrowser/#/R-HSA-162587
